Set: hsa-miR-4449
Species: Homo sapiens
Database: Enrichr library TargetScan microRNA 2017
Set type: predicted targets of a microRNA
Resource: http://www.targetscan.org/

Genes (745):
ARHGEF15, PCARE, TLCD3B, SMAP2, GRIK5, LRPAP1, CLSTN1, NCBP3, TIMM44, CLIP2, TIMM50, POLR2M, FLYWCH1, FBXO44, DCUN1D2, KIAA0040, PRDM8, POU4F1, OSBPL2, KIF3C, G6PD, VPS37B, ZNF33B, FPGS, NSMF,
C1orf159, NECAB3, VSTM4, SNPH, RAMP3, SYNGR3, ALS2CL, SH2D3A, SH2D4B, OR2C3, GRIN2A, MACROD1, ACTR1A, PEAK3, STAT5A, PREX1, ESPN, TNRC6B, LIMCH1, EFNB3, HES7, SLC9D1, NFIX, TIAL1, SLC45A4,
ASB1, ATCAY, ZNF707, BAX, RBPMS2, SYNCRIP, C2orf68, GK5, RBM4, ARX, NTSR1, ANGPTL2, ACER1, ADPRHL1, TSC22D1, MT1H, CYTH2, STK32C, EIF3G, H2AJ, WIZ, HEMK1, NATD1, FAM110D, TAB1,
SLC25A47, ILK, SLC6A17, DSTYK, PHOX2A, GID8, CLEC16A, CDK5R2, TSC1, NEU1, BCL2L2, KMT5A, RHOT2, H2BC21, SLC22A20P, LEPROTL1, CCDC93, HTR3C, SH2B3, NPAP1, SLC7A6, LCNL1, CCDC9B, KCNK5, MAPK11,
TMEM184A, HOXB13, SOX4, FRMD8, OLIG2, TFAP2A, LMBR1, OGFOD3, DPYSL5, DENND5A, SLC11A1, CDHR1, NFIC, NPAS2, CYSRT1, IPPK, JRK, TMEM161A, SLC6A7, ARVCF, PLXNA1, PODNL1, TBC1D5, PLEKHG4, XYLT1,
LRATD1, PRRG1, DMRTA2, GIPC3, STMN3, STX4, CC2D1B, JAG2, CPT1A, CPLX1, MRPL55, BEAN1, USP22, LMX1B, CYTH1, DIO2, RANBP10, KRT85, SOX1, PAX2, AKT1S1, MECP2, CLDN19, CCDC85B, GTPBP1,
ANGEL1, CMTR2, AK4, KLF2, ANO6, IGF2R, DRC4, TBL1X, PNMA3, UBASH3A, LMNTD2, SURF6, B4GALT7, SOX11, RAX2, MFSD12, HTT, WBP2, SGSM3, FIGNL1, KLF12, CARD14, B3GALT5, MRAS, CD274,
GPR83, PADI2, VASH1, FAM20B, C8orf82, MYO1E, SHOX, OSBPL5, ALG1, NRTN, TRAF7, NCAPH, SBK1, SGMS2, RAB40C, DEDD2, C1QTNF8, BOC, GRAMD4, MRGPRF, NCLN, SOCS3, ACAN, INKA2, RPL36A-HNRNPH2,
SMPD3, TOR1AIP2, INPPL1, TRMU, SEPTIN8, KLHDC7A, LINC01465, HUNK, KIF13B, TBC1D14, SLC17A9, MPZL1, NEDD4, BBLN, ACACB, NCAM1, FAM156B, CENPO, INPP5D, SPNS2, MALL, SCN8A, SLC2A6, NKX3-2, ZNF467,
DIRAS1, BAD, JAKMIP3, MIR1915HG, ZMYND8, NUCB1, TRIM67, GRB2, CYTH4, TMEM63C, KHDC1, NFIA, GGA1, TNRC6C, NOC2L, SET, PPM1F, MUCL3, IGF2BP1, GLDN, KCNK6, CDK5, MMAB, ENTR1, TUBB2B,
VSIG8, HIPK2, PLEKHG4B, SEC23IP, PTPRE, TXLNG, DLG3, CACTIN, FAM78A, KMT2A, NAMPT, KCNE4, EIF2S1, RASD2, SESN2, EPHX3, TLE5, HIC2, SLC25A38, VIPR2, RICTOR, GRK3, FAM156A, ALKBH6, SACK1H,
TELO2, GCOM1, GATA2, N4BP1, CCL17, PTCD1, KCTD15, BMP8A, SPEG, ANK1, BMP8B, TMUB1, ULK3, LRRTM1, CFAP410, EPN2, RNF44, SPPL2B, LYPD6, KANK2, ALX4, SETX, MSC, GPR82, C2CD4C,
ITPK1, ETS2, MAPK14, CCM2L, C19orf48P, SLC4A4, XPO7, SLC39A3, CAPN1, DPH7, TRIM7, AIRE, ADGRE5, DGCR2, NXPE3, ARPC4, MARVELD1, SEMA4D, MOBP, CSF3, CSPG4, NKAPD1, CIMAP2, PEX26, ZFHX3,
SPEF1, PKIG, CDK11A, PPARA, CCDC33, PIP5K1C, ADAR, NDUFA11, SSPN, CBY2, NRARP, FGFRL1, MAST4, FLVCR2, WDR20, ZBTB42, C10orf55, SOX3, REXO1L1P, SSH1, SYNE2, PDPK1, ZBTB21, TMED1, RNF40,
NSMCE3, CRB2, FBXW5, RPL10, CSNK1G2, SCN4B, NFASC, FADS2, MFAP3, CXCR3, PITPNA, BTBD19, FOXD3, NF2, ULK1, ZNF3, SLC25A34, RAP1GAP2, LSM4, CTU2, PIM2, FUT5, DENND11, DIDO1, FNDC5,
FBXO31, LONP1, BRINP1, PRCD, DEF8, ZNF512B, PIM1, ZMAT3, PHF21B, ATP5MF-PTCD1, HGFAC, SAPCD2, CHID1, MAPK1, MAFK, EXOC3, CLYBL, TOMM40, MTHFSD, NACC2, POM121C, IRF6, SV2B, QTGAL, TMEM92,
HBZ, HIF1AN, ENTPD6, TNFRSF10D, REEP6, ICOS, SEPTIN1, MGLL, SDK1, KEAP1, TMEM250, UCP3, NEK9, LHFPL3, MAFB, CXCL12, GSC, SYNDIG1, CCDC159, FRMD4A, SLC39A5, ADGRL1, IKBKG, PODXL2, HOXD11,
HIC1, ZNF547, ZNF385A, PSME2, CHAF1B, ZDHHC18, ACVRL1, ZNF275, RGS10, ADAMTS2, AGAP2, IL25, FRAT1, ANKRD13B, PRR18, LINC02908, PTPRO, COPG1, RBM14-RBM4, AQP2, BICRA, LRRC10B, CEACAM4, GPR78, FADD,
THAP3, TENT4A, ABHD8, COXFA4, TCF7, MAP4, ARFRP1, ELAVL3, ERC1, JPH2, ANKS6, BSG, RAB11FIP4, VPS9D1, KLHL26, OPA3, HIF3A, TULP1, PTP4A2, FOXC2, PPARGC1B, DNAJB12, PRKCA, TCIM, MAPK8IP3,
MVB12B, SLC8A2, KIAA0930, SLC2A3, NDP, SESTD1, MINDY2, SLC22A23, CHMP6, SIX2, KLC1, MXD1, HTR2C, GPRIN1, IFT38, SLC19A1, IRF2BP2, TNFAIP1, CIB2, GPT2, C15orf62, TRIM54, FOXA1, CASKIN1, SPTLC1,
TOR2A, EXOC2, GABRB3, CTXN1, HRAS, PHETA1, LIN9, SCARA3, VWA1, TTLL12, LRRC4B, NBPF4, ACAD10, GRIA3, GNAZ, HDAC4, DMTN, SGTA, PTCD3, NSG2, CAPN5, POLR2E, ARHGDIG, C17orf75, PPP1R37,
TNKS, ATXN7, FAM20C, ZBTB8A, RARA, MLLT1, FOXK1, B3GALT6, PHYHIP, SLC34A1, CRTC1, DISP2, EEIG1, CD99L2, GPIHBP1, EBI3, TMEM145, EIF4EBP2, PSEN1, ELF3, ATG13, NR5A1, PNKD, ALPI, TMEM105,
MTRNR2L5, MYO10, KBTBD12, ZBTB39, DNAJC3, SYT7, PAX7, TNFRSF10B, MSR1, CSF1, MORC2, RPTOR, CTXN2, DGAT1, PLEKHA6, FECH, BAAT, ICOSLG, TBX3, WDR81, PLD3, S100A7A, PTPN3, FAM53C, ARK2C,
CYGB, FOXK2, RFX2, CDIPT, TBC1D13, RPUSD4, FAM50A, KLLN, UBL4B, TBX4, SRPK3, VAX1, NNAT, ADGRA2, H2AX, S1PR4, CDC42BPG, ICAM1, PM20D1, FGFR3, CALM3, MYO16, ZNRF1, ITPKB, CASZ1,
PTCH2, SLC29A2, SHISA9, RBM19, KCTD2, LMTK2, LDLR, SIGLEC8, ABCB8, PXN, SLC7A5, CHRNA2, NDST1, IER5L, EML6, CRX, LTB4R, LIN28A, ZNF524, IL3, TSPAN33, RFX1, ANTXR2, MICAL3, ZNF853,
UXS1, SOAT2, SLC24A4, GPR108, NOTUM, TMEM185B, R3HDM4, TCF15, EVX1, ADCY9, ZFR2, DIP2A, ADM, MT1G, F8A1, RHOF, CARD10, ZBED3, OSR1, ATP9B, TMEM135, NPAS4, HOXB9, SEPTIN5, APOL4,
ST6GALNAC6, ALDH1L2, WSCD1, ABLIM2, VPS13D, PDE2A, VENTX, TCL1A, TMCC3, SMOC1, RAPGEF1, TMEM132E, ARRDC3, SERPINF2, SORCS2, TTYH2, LDLRAP1, ELL, LIMD1, KCNH1, ADCY3, ALDH1A3, PTGES2, ARHGAP39, ARHGAP35,
WWC2, DISP3, LRFN1, RPUSD1, EEPD1, LYSMD4, STX6, KCTD5, ZFTA, SOX8, ITSN2, MLPH, TREML2, EPHB2, C11orf96, CPEB4, AKAP13, LRCH4, RHOU, PLEKHM1, PCGF3, TRIM25, TNRC6A, YPEL2, TSEN54,
CBX7, ST3GAL2, ART1, GAREM2, ETV5, POM121, DLX6, SPTB, SCNN1G, HPS4, EXTL1, PPP1R3B, TENM2, UBE3C, INPP5K, ZIC4, RAPGEF5, CNTN2, CCDC137, ABLIM1, RTCB, MZF1, SIK1, PRTN3, ERG,
SMAD4, DAB2IP, STAU1, SNX30, CPPED1, ASAH1, DDA1, KDM8, SULT1A1, TIMP2, TEX22, NFKBID, GJD3, CABLES1, ACP5, HNRNPH2, PLEKHF1, WWP2, ELFN1, UBE2Q1
